Organism: Rattus norvegicus
Source: Alliance of Genome Resources disease annotations
Evidence codes: IEA electronic annotation

Associated genes (1):
- Popdc1 (popeye domain cAMP effector 1): implicated via orthology, IEA based on POPDC1 (Hsa)

Disease: autosomal recessive limb-girdle muscular dystrophy type 2X
An autosomal recessive limb-girdle muscular dystrophy that has material basis in homozygous mutation in the BVES gene on chromosome 6q21.
Identifier: DOID:0110290
Synonyms: BVES-related condition; CARDIAC ARRHYTHMIA WITH INCREASED SERUM CREATINE KINASE; CARICK; LGMD2X; LGMDR25; limb-girdle muscular dystrophy, autosomal recessive 25
Parent terms: is a autosomal recessive limb-girdle muscular dystrophy; is a Cardiac Arrhythmias
